Budding and maturation of HIV virion
Homo sapiens, miEAA, miRPathDB Reactome mature

microRNAs (15):
hsa-miR-651-3p, hsa-miR-6730-5p, hsa-miR-488-3p, hsa-miR-301b-3p, hsa-miR-31-3p, hsa-miR-301a-3p, hsa-miR-130a-3p, hsa-miR-653-5p, hsa-miR-6716-5p, hsa-miR-760, hsa-miR-454-3p, hsa-miR-615-3p, hsa-miR-3666, hsa-miR-130b-3p, hsa-miR-4295
